# GO0010633 negative regulation of epithelial cell migration

Organism: Mus musculus
Source: miEAA, miRWalk GO mature

microRNAs (6):
- mmu-let-7b-5p
- mmu-miR-124-3p
- mmu-miR-15a-5p
- mmu-miR-181a-5p
- mmu-miR-340-5p
- mmu-miR-9-5p
